Organism: Homo sapiens
Source: GenCC gene-disease validity submissions

Genes (1):
- CRPPA (CDP-L-ribitol pyrophosphorylase A): supportive (autosomal recessive, Orphanet) PMID:23288328

Disease: autosomal recessive limb-girdle muscular dystrophy type 2U
Identifier: MONDO:0014474
